# GOBP_LEARNING_OR_MEMORY

Organism: Homo sapiens
Source: MSigDB 2026.2.Hs, GO biological process

learning or memory

Members (177):
SYT4, PAFAH1B1, RASGRF1, NTSR1, EP300, FOS, HTT, GRIN1, VLDLR, MAP1A, PTPRZ1, ARMCX5-GPRASP2, OXT, CUX2, GALR3, NTRK2, CPEB3, CREB1, PICALM, SLC2A4, BRSK1, PRNP, EIF2AK4, NRGN, TAFA2,
ATXN1, APOE, FGF13, SLC6A4, CHRNA7, DLG4, SLC8A2, CASP3, GATM, TUBA1A, FOXO6, PTN, CRH, NLGN4Y, PPP3CB, SHISA7, RELN, RGS14, DKK1, TAC1, GRM5, CNTNAP2, PLK2, ADCY8, KIT,
BGLAP, ABCA7, GRIN2B, LILRB2, ATXN1L, NFATC4, CARTPT, NTF4, TIFAB, NF1, CHRD, DRD3, SHANK1, S100B, ADNP, INSR, TACR3, PSEN1, SCN2A, TLR2, NRXN1, BLOC1S6, KCNK2, KCNK4, PJA2,
NDRG4, TACR1, GRIN2A, EIF4EBP2, MEF2C, GALR2, STRA6, NPAS4, SLC1A1, CEBPB, KLK8, ADCY3, MAPK1, EGR1, GRIA1, SLC8A3, MAPK8IP2, FEN1, NOG, LGMN, NLGN3, RAPGEF3, ATAD1, DCANP1, ABL1,
SYNPO, AMFR, SERPINF1, CLSTN2, EGFR, GPI, NETO1, CIC, SLC6A1, LDLR, GPRASP3, CHRNB2, CAMK2N1, AGER, NLGN4X, LCN2, MECP2, LRRN4, PRKCA, FYN, GLP1R, SYNJ1, MDK, MUSK, PRKCG,
FOXB1, CAMK4, EPHB2, RAG1, ARC, PLN, HTR2A, GHSR, DRD2, DRD1, KAT2B, CLDN5, SHANK3, CCL11, NRXN2, NEDD9, GPR88, MME, ABCC8, DEAF1, PLCB1, PPP1R9B, SRF, BCHE, TREM2,
SHANK2, TH, SYT11, ACSS2, PIAS1, MAPT, EN1, CRHBP, SIGMAR1, NEUROG1, NRXN3, EIF4A3, CALB1, YTHDF1, GRPR, JPH3, TTBK1, KAT2A, NTRK1, UCN, B2M, PGRMC1, APP, PTEN, OPRK1,
TACR2, CLN3

Exact source: GO:0007611
